Organism: Homo sapiens
Source: Harmonizome dataset TISSUES Curated Tissue Protein Expression Evidence Scores
Set type: tissue
Association: protein-tissue associations by integrating evidence from manual literature curation
Measurement: association by literature curation

Genes (517):
SLC16A12 TGFB1I1 SLC7A8 NT5M STT3A KLK8 CARNS1 ORC4 EXD2 N4BP3 ATP6V0A1 SLC9D1 KLHL21 NEK6 EIF5A ENTREP3 CEP44 TOR1A ATG2A RGS4 LDLR LHX6 SPAG16 PDE2A FABP3
ELK1 CHRFAM7A PACS2 HCFC2 CCNO GSN PCYT1B P4HTM BLTP1 PTK2B GNE GABBR2 ADD1 OLFM3 LGALS8 AMIGO1 IFI16 CKMT1B ALDH4A1 ITGA3 ARHGEF9 TMEM223 DENND1A ERMP1 ACVR2A
SEMA5B TSSK1B D2HGDH TEPSIN ABCG4 NPAT ACP1 ANKS1B HSDL2 NCEH1 RBM24 FBXL4 GIN1 MLC1 FLII ZMYND8 MYRIP DCLK1 OLIG2 ARHGEF3 RRN3 ACLY MMGT1 ME3 SLITRK1
SYT1 ARB2A ARID4B KLK11 PCDH20 NDOR1 LONRF2 ERBB3 ARMC6 CGN BRF1 NPY5R LPAR1 ZNF346 ZNF133 TBC1D1 IL13RA1 PHYHD1 NOS3 PRKCB C2CD5 SERPINE2 ELP5 PPP2R5C RPRD1B
TCF4 TBCEL CREG2 TAMM41 PITPNM3 CREBZF SLC39A14 FBXL5 KLF3 KCNH2 HMGN3 AGTPBP1 PRKCZ FRMPD2 TNK2 ADCYAP1R1 SDCCAG8 MPP7 TRAF5 GRIK5 ZNF23 KCNAB2 ABTB3 ELOA SEPTIN4
KCNT1 HTR4 ZNF2 ING5 SOD2 MTNR1A CYP26B1 CPNE8 TPD52 PPP1R18 CISD3 SLC6A8 HOMER1 ABHD13 HTR3A C1QTNF8 COX4I1 XPC CMKLR2 ZNF41 ADRA1A NDUFS1 PHF14 KIZ AARSD1
ARG2 CASQ2 ZNF540 GRIN1 ACOT7 NR1D2 ARAP3 FGF12 HPCA FAM169A ACHE BACC1 TMX1 HAAO MRO CLTA GTF2H1 ACAP3 PTPN7 CKMT1A TTYH2 SKAP2 DDX3X MBP NOVA1
MRPL50 ENTPD5 CAPN5 ASB8 MAPK10 ADIPOR2 CHRNA4 IMPA1 ZFP62 R3HDM1 TRMT10B SLC13A3 AHCYL2 XPO1 CHMP5 EFS SORD CNR1 RNASEK CHRNA7 SMARCE1 GPR17 SGK1 DPP10 ZNF708
NPY2R PPIL4 RAB40B H2BC11 CTXN2 TMEM273 KIF16B BMPER PALM2AKAP2 SERPINA3 HM13 BBS10 FLYWCH1 SUCLG2 OSBPL8 KDM2B SLCO4A1 EML4 ELP3 SRD5A1 UBE2J2 BCKDHB LHFPL1 PIP4K2A CD47
TSC2 C1QTNF9 KLHDC1 HBS1L ZNF48 UPRT NTRK2 ZBTB18 PCDH10 SNAP25 KCNIP4 ADH4 GRIA1 CRHBP GRIA3 EXD1 DRC1 CBR1 ERCC6L2 PTGS1 CTNNA2 FLRT1 JADE1 MON2 HS6ST1
UBE2W ARL8B SPOCK1 SEC31A SGIP1 RDX EZH1 ARNT2 CRHR1 ITPKB F8 SLC4A2 MECR SLC1A4 KIF5A NT5C2 ZNF322 LPIN1 MYH11 BAIAP3 ZC3H6 ATXN2L TMTC1 DMAC2L BTN3A1
PIRT SCRN1 ATG14 MEIS3 MSTO1 CYP7B1 SIAH3 RYR2 KIF1C PSMD9 FRS2 WSB2 SULT4A1 NDRG2 FAIM2 CMTM8 ID3 BMP8B NUAK1 DST ZNF25 CDK18 MRAS GEN1 OR7A5
ID2 DENND5A INPPL1 MFAP3L CHD6 NELL2 EYA3 DDI2 GALNT2 FAM107B HERC6 KCNN2 NPTX1 USP54 ANO3 PRKCG RPH3A GARS1 C1QTNF9B LDLRAD2 GLRB RAB26 PHKA2 AKAP7 ABCG2
PKN1 CTNNA1 PPIL2 ADRA1D TRAFD1 ABR CMSS1 LARP6 RANBP2 PEG3 KL LRPPRC VAMP7 CDH1 ECPAS MB21D2 CACNA1E KCNJ13 UBAP1 RPE65 PLAAT3 CDKL2 ADORA1 ELN GALR2
YWHAZ CACNA1C GSTK1 CAPN15 HERC3 ASPH COX7A2 SATB1 ELMOD1 ZDHHC8 UBA6 RAN ADORA2A MPP2 PLXNB3 COPS3 THRA KCNN1 PARG RNPS1 ZFP90 ZNF211 GRAMD2A PORCN SMIM8
PDE8A KCNJ4 RAPGEF4 ENC1 TPM1 RAB6B SLC4A3 FIP1L1 AKAP13 SYNDIG1 TMEM144 KCNJ6 GCLC SH3TC2 ARPP21 KCNAB1 PPP2R5A CES4A ANKRD19P HDX SLC6A7 NMRK1 INTU EEF1A2 FBXW11
SCNN1D NDUFAF4 PTPN5 DNAAF5 ANK3 NRG1 CNNM1 PDE4B CNOT12 ELAC2 TIMM9 TPRG1L INTS3 GPT2 SLC6A17 NUP153 PRRG1 HTR2C RASSF8 CACNB4 AIFM2 PCP4 STYK1 RHPN2 DNAJC5
CLDND1 SULT1A1 GNA13 LRRC49 NFKB1 RIC3 SEC23A AKAP6 CLSTN1 NISCH ALDH7A1 DPP6 PDE6B RASGRF2 CNIH4 PHACTR3 AP3S2 PSD4 SPIN1 ZNF212 CLCN6 ALDH18A1 APP FGD6 ENKUR
TLR4 UCK1 MXI1 ENY2 MCF2L PAFAH1B1 TMEM130 EVA1C GRIK4 CHN1 CTNNB1 ZNF569 AP3B2 LIMK1 RHOBTB3 PKD1L2 CDK5R2 ELP1 PIP5K1A RIPOR1 VPS45 SLC35F3 MYLK TPGS2 RPL28
GNA12 ARHGAP33 ATRNL1 CACNB1 CDC42 MOGS PRMT6 NPNT PLXNA4 ZDBF2 CHML FAXDC2 FAM20B RANBP10 PCDH17 HLF HOGA1 SLITRK3 PRKCD NDRG4 MTREX LRRC4C SHANK1 DTNA CBFA2T2
TCAIM CD55 MAP7 DGCR6L SYNPR PNMA5 RAB18 RHOB ALPL CPED1 SLC16A3 FOLH1 PGPEP1 MYBPC1 ELAVL3 GPR61 PHACTR1

Set: hippocampus
A curved elongated ridge that extends over the floor of the descending horn of each lateral ventricle of the brain and consists of gray matter covered on the ventricular surface with white matter; The hippocampus is a part of the temporal lobe, which has a well established role in learning, memory and emotion. (BRENDA Tissue and Enzyme Source Ontology, BTO_0000601)
